Organism: Caenorhabditis elegans
Source: WormEnrichr library Coexpression Predicted GO Molecular Function 2018
Set type: genes predicted for the term from their co-expression with genes already linked to it

Genes (116):
- ags-3 (Activator of G protein signaling;TPR_REGION domain-containing protein;Tetratricopeptide repeat protein 28)
- alr-1 (Homeobox ARX homolog alr-1)
- aqp-2 (Aquaporin-9)
- arf-1 (ADP-ribosylation factor 1-like 2)
- asd-2 (K Homology domain-containing protein;RNA-binding protein asd-2)
- atf-2 (Transcription factor atf-2)
- atf-6 (Transcription factor atf-6 homolog)
- atg-4.1 (Cysteine protease atg-4.1)
- bbs-1 (BBSome complex member BBS1)
- C17H11.6 (RBR-type E3 ubiquitin transferase)
- C56E6.2 (Ras-related protein Rab-21)
- ceh-16 (Homeobox protein engrailed-like ceh-16)
- ceh-20 (Homeobox protein ceh-20)
- ceh-22 (Homeobox domain-containing protein;Homeobox protein ceh-22)
- ceh-27 (Homeobox domain-containing protein)
- ceh-30 (Homeobox protein ceh-30)
- ceh-31 (Homeobox protein ceh-31)
- ceh-34 (Homeobox protein ceh-34)
- ceh-36 (Homeobox protein ceh-36)
- ceh-37 (Homeobox domain-containing protein;Homeobox protein ceh-37)
- ceh-48 (One cut domain family member)
- ces-1 (C2H2-type domain-containing protein)
- cfz-2 (Frizzled-2)
- cog-1 (Homeobox domain-containing protein)
- cpd-2 (Peptidase M14 domain-containing protein)
- cst-1 (Serine/threonine-protein kinase cst-1 37kDa subunit)
- cwn-2 (Protein Wnt-2)
- daf-19 (RFX-like transcription factor daf-19)
- dct-1 (NIP3 homolog)
- dhhc-10 (Palmitoyltransferase)
- dhs-29 (NADP-retinol dehydrogenase)
- dma-1 (LRRCT domain-containing protein)
- dpy-27 (Chromosome condensation protein dpy-27)
- dsh-1 (DiSHevelled related)
- dyf-18 (Protein kinase domain-containing protein)
- eat-16 (RGS domain-containing protein;Regulator of G-protein signaling 7)
- efn-2 (Ephrin RBD domain-containing protein)
- egl-30 (Guanine nucleotide-binding protein subunit alpha)
- egl-46 (Transcription factor egl-46)
- elt-6 (Transcription factor elt-6)
- erd-2.1 (ER lumen protein-retaining receptor erd-2.1)
- exc-4 (Chloride intracellular channel exc-4)
- exc-9 (Cysteine-rich protein 1)
- eya-1 (Protein phosphatase eya-1)
- F14B4.1 (EGF-like domain-containing protein)
- F47G4.4 (WD_REPEATS_REGION domain-containing protein)
- flh-2 (FLYWCH transcription factor 2)
- fox-1 (Sex determination protein fox-1)
- gldi-4 (ZZ-type domain-containing protein)
- goa-1 (Guanine nucleotide-binding protein G(o) subunit alpha)
- ham-1 (Stork-head box protein ham-1)
- hbl-1 (C2H2-type domain-containing protein;Hunchback-like protein)
- hda-11 (Histone deacetylase 11)
- his-41 (putative histone H2B 3)
- his-71 (Histone H3.3 type 1)
- his-72 (Histone H3.3 type 2)
- hlh-14 (Helix-loop-helix protein 14)
- hlh-4 (Helix-loop-helix protein 4)
- hmg-1.2 (High mobility group protein 1.2)
- hrpa-2 (RRM domain-containing protein)
- ife-4 (Eukaryotic translation initiation factor 4E-4)
- inx-3 (Innexin-3)
- jmjd-3.1 (JmjC domain-containing protein;Lysine-specific demethylase jmjd-3.1)
- ldb-1 (LIM domain-binding protein 1;LIM interaction domain-containing protein)
- let-60 (Ras protein let-60)
- lgg-2 (Protein lgg;Protein lgg-2)
- lin-32 (Protein lin-32)
- lipl-7 (Lipase)
- lsy-2 (Zinc finger protein lsy-2)
- marc-4 (RING-CH-type domain-containing protein)
- mdt-9 (Guanine nucleotide exchange factor MSS4)
- mec-8 (RRM domain-containing protein)
- mig-10 (Abnormal cell migration protein 10)
- mig-2 (Ras-related C3 botulinum toxin substrate 1;Signal recognition particle protein)
- mls-2 (Homeobox protein mls-2)
- mps-2 (MiRP K channel accessory Subunit)
- nab-1 (Neurabin-1)
- nhr-67 (Nuclear hormone receptor family member nhr-67)
- nsy-4 (Clc-like protein)
- osg-1 (Rho guanine nucleotide exchange factor osg-1)
- pat-9 (C2H2-type domain-containing protein;Zinc finger protein pat-9)
- pha-4 (Defective pharyngeal development protein 4)
- plr-1 (putative E3 ubiquitin-protein ligase plr-1)
- pmk-3 (Mitogen-activated protein kinase pmk-3;mitogen-activated protein kinase)
- pros-1 (Homeobox protein prospero homolog 1)
- rab-19 (Ras-related protein Rab-43)
- rabr-1 (RAB family)
- rgs-1 (RGS domain-containing protein;Regulator of G-protein signaling rgs-1)
- rhgf-2 (DH domain-containing protein)
- ric-19 (Resistance to inhibitors of cholinesterase protein 19)
- saeg-2 (Suppressor of activated egl-4 protein 2)
- scpl-3 (CTD small phosphatase-like protein 3;FCP1 homology domain-containing protein)
- sfrp-1 (NTR domain-containing protein;Secreted frizzled-related protein 1;Secreted frizzled-related protein 5-like)
- sox-2 (HMG box domain-containing protein;Transcription factor sox-2)
- sup-12 (RRM domain-containing protein)
- syd-2 (Liprin-alpha)
- syd-9 (Zinc finger protein syd-9)
- syg-2 (Nephrin;Synaptogenesis protein syg-2)
- sym-2 (RNA-binding protein sym-2;RRM domain-containing protein)
- T10B5.4 (N-acetyltransferase domain-containing protein;aralkylamine N-acetyltransferase)
- tap-1 (TGF-beta-activated kinase 1 and MAP3K7-binding protein 1)
- tba-6 (Tubulin alpha chain)
- tth-1 (Thymosin beta)
- ttr-52 (Transthyretin-like protein 52)
- twf-2 (Twinfilin)
- ugt-50 (Putative UDP-glucuronosyltransferase ugt-50;UDP-glucuronosyltransferase;glucuronosyltransferase)
- unc-115 (Actin-binding lim zn-finger protein limatin involved in axon guidance)
- unc-120 (Serum response factor homolog)
- unc-129 (BMP-like protein unc-129)
- unc-130 (Forkhead box protein unc-130)
- unc-3 (Transcription factor unc-3)
- unc-97 (LIM domain-containing protein unc-97)
- vps-25 (Vacuolar protein-sorting-associated protein 25)
- W03F9.4 (Choline/carnitine acyltransferase domain-containing protein)
- W05H12.2 (pseudo)
- Y67D8C.9 (Aminopeptidase)

Gene set: transcriptional activator activity, RNA polymerase II distal enhancer sequence-specific binding (GO:0001205)
